Organism: Homo sapiens
Source: Human Phenotype Ontology gene annotations

Genes with this phenotype in their diseases (16):
- AGGF1 (angiogenic factor with G-patch and FHA domains 1): Capillary-lymphatic-venous malformation with segmental distribution (ORPHA:90308, occasional)
- B3GLCT (beta 3-glucosyltransferase): Peters plus syndrome (ORPHA:709, frequent)
- BRAF (B-Raf proto-oncogene, serine/threonine kinase): Noonan syndrome with multiple lentigines (ORPHA:500, very frequent)
- EDNRB (endothelin receptor type B): Waardenburg syndrome type 2 (ORPHA:895, occasional)
- ITPR1 (inositol 1,4,5-trisphosphate receptor type 1): Aniridia-cerebellar ataxia-intellectual disability syndrome (ORPHA:1065, occasional)
- KITLG (KIT ligand): Waardenburg syndrome type 2 (ORPHA:895, occasional)
- LMNA (lamin A/C): LMNA-related cardiocutaneous progeria syndrome (ORPHA:363618, very frequent); Atypical Werner syndrome (ORPHA:79474, very frequent)
- MITF (melanocyte inducing transcription factor): Waardenburg syndrome type 2 (ORPHA:895, occasional)
- PAX6 (paired box 6): Aniridia-cerebellar ataxia-intellectual disability syndrome (ORPHA:1065, occasional)
- PIK3CA (phosphatidylinositol-4,5-bisphosphate 3-kinase catalytic subunit alpha): Capillary-lymphatic-venous malformation with segmental distribution (ORPHA:90308, occasional)
- PTPN11 (protein tyrosine phosphatase non-receptor type 11): Noonan syndrome with multiple lentigines (ORPHA:500, very frequent)
- RAF1 (Raf-1 proto-oncogene, serine/threonine kinase): Noonan syndrome with multiple lentigines (ORPHA:500, very frequent)
- SNAI2 (snail family transcriptional repressor 2): Waardenburg syndrome type 2 (ORPHA:895, occasional)
- SOX10 (SRY-box transcription factor 10): Waardenburg syndrome type 2 (ORPHA:895, occasional)
- TYR (tyrosinase): Waardenburg syndrome type 2 (ORPHA:895, occasional)
- ZEB2 (zinc finger E-box binding homeobox 2): Mowat-Wilson syndrome due to monosomy 2q22 (ORPHA:261537, occasional); Mowat-Wilson syndrome due to a ZEB2 point mutation (ORPHA:261552, occasional)

Further genes annotated to more specific terms (136):
- SMG8 (SMG8 nonsense mediated mRNA decay factor)
- DGCR8 (DGCR8 microprocessor complex subunit)
- OSTM1 (osteoclastogenesis associated transmembrane protein 1)
- RTL1 (retrotransposon Gag like 1)
- CLCN7 (Cl-/H+ antiporter 7)
- ACVR2B (activin A receptor type 2B)
- POLA1 (DNA polymerase alpha 1, catalytic subunit)
- TBX1 (T-box transcription factor 1)
- AASS (aminoadipate-semialdehyde synthase)
- VKORC1 (vitamin K epoxide reductase complex subunit 1)
- DNAJC30 (DnaJ heat shock protein family (Hsp40) member C30)
- SKIC3 (SKI3 subunit of superkiller complex)
- PTBP1 (polypyrimidine tract binding protein 1)
- PPP1CB (protein phosphatase 1 catalytic subunit beta)
- FRA10AC1 (FRA10A associated CGG repeat 1)
- FOXF1 (forkhead box F1)
- MLXIPL (MLX interacting protein like)
- ODAD1 (outer dynein arm docking complex subunit 1)
- COL5A1 (collagen type V alpha 1 chain)
- SLC2A10 (solute carrier family 2 member 10)
- LZTR1 (leucine zipper like post translational regulator 1)
- FRYL (FRY like transcription coactivator)
- POLR1A (RNA polymerase I subunit A)
- EOGT (EGF domain specific O-linked N-acetylglucosamine transferase)
- GATA6 (GATA binding protein 6)
- FGFR1 (fibroblast growth factor receptor 1)
- VPS37D (VPS37D subunit of ESCRT-I)
- GDF1 (growth differentiation factor 1)
- STX1A (syntaxin 1A)
- SNX10 (sorting nexin 10)
- BCOR (BCL6 corepressor)
- JAG1 (jagged canonical Notch ligand 1)
- DVL3 (dishevelled segment polarity protein 3)
- RASA2 (RAS p21 protein activator 2)
- IFT56 (intraflagellar transport 56)
- TBL2 (transducin beta like 2)
- GTF2IRD1 (GTF2I repeat domain containing 1)
- NODAL (nodal growth differentiation factor)
- PIGN (phosphatidylinositol glycan anchor biosynthesis class N)
- CNTN1 (contactin 1)
- DGCR2 (DiGeorge syndrome critical region gene 2)
- IPO8 (importin 8)
- RBPJ (recombination signal binding protein for immunoglobulin kappa J region)
- CHD7 (chromodomain helicase DNA binding protein 7)
- DLK1 (delta like non-canonical Notch ligand 1)
- TNFSF11 (TNF superfamily member 11)
- ADAMTS19 (ADAM metallopeptidase with thrombospondin type 1 motif 19)
- CCNQ (cyclin Q)
- MRAS (muscle RAS oncogene homolog)
- EIF4H (eukaryotic translation initiation factor 4H)
- PIGL (phosphatidylinositol glycan anchor biosynthesis class L)
- FKBP6 (FKBP prolyl isomerase family member 6 (inactive))
- TMEM270 (transmembrane protein 270)
- OTUD5 (OTU deubiquitinase 5)
- RIT1 (Ras like without CAAX 1)
- GATA4 (GATA binding protein 4)
- FADD (Fas associated via death domain)
- TRA2B (transformer 2 beta homolog)
- GTF2IRD2 (GTF2I repeat domain containing 2)
- MED12 (mediator complex subunit 12)
- LTBP1 (latent transforming growth factor beta binding protein 1)
- LIMK1 (LIM domain kinase 1)
- CLIP2 (CAP-Gly domain containing linker protein 2)
- SOS1 (SOS Ras/Rac guanine nucleotide exchange factor 1)
- CCDC22 (CCC complex scaffolding subunit CCDC22)
- BMPR2 (bone morphogenetic protein receptor type 2)
- TGFBR1 (transforming growth factor beta receptor 1)
- DLL4 (delta like canonical Notch ligand 4)
- MMP21 (matrix metallopeptidase 21)
- METTL27 (methyltransferase like 27)
- NKX2-5 (NK2 homeobox 5)
- DGCR6 (DiGeorge syndrome critical region gene 6)
- LTBP4 (latent transforming growth factor beta binding protein 4)
- NRAS (NRAS proto-oncogene, GTPase)
- PLXND1 (plexin D1)
- MEG3 (maternally expressed 3)
- CEP295 (centrosomal protein 295)
- TLL1 (tolloid like 1)
- ALDH1A2 (aldehyde dehydrogenase 1 family member A2)
- ELN (elastin)
- ALDH18A1 (aldehyde dehydrogenase 18 family member A1)
- TCIRG1 (T cell immune regulator 1, ATPase H+ transporting V0 subunit a3)
- CIROP (ciliated left-right organizer metallopeptidase)
- TMEM94 (transmembrane protein 94)
- BUD23 (BUD23 rRNA methyltransferase and ribosome maturation factor)
- TGFBR2 (transforming growth factor beta receptor 2)
- BRD4 (bromodomain containing 4)
- WNT4 (Wnt family member 4)
- GTF2I (general transcription factor IIi)
- RPL10 (ribosomal protein L10)
- CRTAP (cartilage associated protein)
- EFEMP2 (EGF-like fibulin extracellular matrix protein 2)
- RFC2 (replication factor C subunit 2)
- BCL11B (BCL11 transcription factor B)
- PKD1L1 (polycystin 1 like 1, transient receptor potential channel interacting)
- SKIC2 (SKI2 subunit of superkiller complex)
- ARSL (arylsulfatase L)
- FBN1 (fibrillin 1)
- PIGO (phosphatidylinositol glycan anchor biosynthesis class O)
- NOTCH2 (notch receptor 2)
- CBL (Cbl proto-oncogene)
- ESAM (endothelial cell adhesion molecule)
- NCF1 (neutrophil cytosolic factor 1)
- LIFR (LIF receptor subunit alpha)
- MYH7 (myosin heavy chain 7)
- SMARCA4 (SWI/SNF related BAF chromatin remodeling complex subunit ATPase 4)
- GPC6 (glypican 6)
- MGP (matrix Gla protein)
- TRAIP (TRAF interacting protein)
- BAZ1B (bromodomain adjacent to zinc finger domain 1B)
- DOCK6 (dedicator of cytokinesis 6)
- DEPDC5 (DEP domain containing 5, GATOR1 subcomplex subunit)
- SOS2 (SOS Ras/Rho guanine nucleotide exchange factor 2)
- CRELD1 (CRELD disulfide isomerase 1)
- KRAS (KRas proto-oncogene, GTPase)
- RRAS2 (RAS related 2)
- SPRED2 (sprouty related EVH1 domain containing 2)
- RRAS (RAS related)
- MED16 (mediator complex subunit 16)
- ESS2 (ess-2 spliceosome associated protein)
- CACHD1 (cache domain containing 1)
- NAA10 (N-alpha-acetyltransferase 10, NatA catalytic subunit)
- FLT4 (fms related receptor tyrosine kinase 4)
- TAOK1 (TAO kinase 1)
- IFT43 (intraflagellar transport 43)
- FBLN5 (fibulin 5)
- GGCX (gamma-glutamyl carboxylase)
- STRA6 (signaling receptor and transporter of retinol STRA6)
- ARHGAP31 (Rho GTPase activating protein 31)
- UBE2A (ubiquitin conjugating enzyme E2 A)
- BGN (biglycan)
- TRAF7 (TNF receptor associated factor 7)
- ACTA2 (actin alpha 2, smooth muscle)
- NOTCH1 (notch receptor 1)
- PLD1 (phospholipase D1)
- WRN (WRN RecQ like helicase)

Phenotype: Abnormality of the pulmonary artery
An abnormality of the pulmonary artery.
Identifier: HP:0004414
Synonyms: Abnormality of lung artery
Parent terms: is a Abnormality of the pulmonary vasculature
Child terms with annotated genes: Abnormal pulmonary artery morphology (140); Abnormal pulmonary artery physiology (1)
